Gene set: NCIN87
Species: Homo sapiens
Database: Harmonizome dataset CCLE Cell Line Gene Mutation Profiles
Set type: cell line
Association: gene-cell line associations by mutation of gene in cell line
Measurement: gene mutation by hybrid capture sequencing

Genes (84):
- DACH1 (dachshund family transcription factor 1)
- NUMA1 (nuclear mitotic apparatus protein 1)
- CREB3L2 (cAMP responsive element binding protein 3 like 2)
- HIF1A (hypoxia inducible factor 1 subunit alpha)
- SRSF3 (serine and arginine rich splicing factor 3)
- ITGA7 (integrin subunit alpha 7)
- MSI2 (musashi RNA binding protein 2)
- SCYL2 (SCY1 like pseudokinase 2)
- ZMYM2 (zinc finger MYM-type containing 2)
- RECQL4 (RecQ like helicase 4)
- CLK2 (CDC like kinase 2)
- TMEM123 (transmembrane protein 123)
- PAX3 (paired box 3)
- CTNNA2 (catenin alpha 2)
- TP53 (tumor protein p53)
- MYH11 (myosin heavy chain 11)
- FANCI (FA complementation group I)
- FLI1 (Fli-1 proto-oncogene, ETS transcription factor)
- TRADD (TNFRSF1A associated via death domain)
- PRKDC (protein kinase, DNA-activated, catalytic subunit)
- CEP43 (centrosomal protein 43)
- SIK3 (SIK family kinase 3)
- NYNRIN (NYN domain and retroviral integrase containing)
- NPR1 (natriuretic peptide receptor 1)
- MAP3K5 (mitogen-activated protein kinase kinase kinase 5)
- AKAP12 (A-kinase anchoring protein 12)
- ADGRG4 (adhesion G protein-coupled receptor G4)
- FMN2 (formin 2)
- PMS1 (PMS1 homolog 1, mismatch repair system component)
- MYLK (myosin light chain kinase)
- UBE3B (ubiquitin protein ligase E3B)
- EP300 (EP300 lysine acetyltransferase)
- GRIA3 (glutamate ionotropic receptor AMPA type subunit 3)
- CACNB2 (calcium voltage-gated channel auxiliary subunit beta 2)
- KLK7 (kallikrein related peptidase 7)
- PDE4DIP (phosphodiesterase 4D interacting protein)
- IL2 (interleukin 2)
- TLK1 (tousled like kinase 1)
- NTRK3 (neurotrophic receptor tyrosine kinase 3)
- NFKB1 (nuclear factor kappa B subunit 1)
- ILK (integrin linked kinase)
- NOTCH4 (notch receptor 4)
- KAT6B (lysine acetyltransferase 6B)
- HERC2 (HECT and RLD domain containing E3 ubiquitin protein ligase 2)
- ALPK1 (alpha kinase 1)
- MYO3A (myosin IIIA)
- ALPK2 (alpha kinase 2)
- PCSK7 (proprotein convertase subtilisin/kexin type 7)
- ADAM17 (ADAM metallopeptidase domain 17)
- MAML3 (mastermind like transcriptional coactivator 3)
- TMPRSS2 (transmembrane serine protease 2)
- HNF1A (HNF1 homeobox A)
- CLTCL1 (clathrin heavy chain like 1)
- MSH6 (mutS homolog 6)
- MYT1 (myelin transcription factor 1)
- PIK3C2B (phosphatidylinositol-4-phosphate 3-kinase catalytic subunit type 2 beta)
- RPS6KB1 (ribosomal protein S6 kinase B1)
- TTN (titin)
- MAML2 (mastermind like transcriptional coactivator 2)
- TP63 (tumor protein p63)
- ITPR2 (inositol 1,4,5-trisphosphate receptor type 2)
- AKAP9 (A-kinase anchoring protein 9)
- TRIM42 (tripartite motif containing 42)
- TRPM7 (transient receptor potential cation channel subfamily M member 7)
- STK31 (serine/threonine kinase 31)
- GUCY2C (guanylate cyclase 2C)
- TOPBP1 (DNA topoisomerase II binding protein 1)
- FBXO43 (F-box protein 43)
- ADAMTS18 (ADAM metallopeptidase with thrombospondin type 1 motif 18)
- PDK4 (pyruvate dehydrogenase kinase 4)
- CACNA1F (calcium voltage-gated channel subunit alpha1 F)
- SLC45A3 (solute carrier family 45 member 3)
- PIK3C2G (phosphatidylinositol-4-phosphate 3-kinase catalytic subunit type 2 gamma)
- BMP4 (bone morphogenetic protein 4)
- TG (thyroglobulin)
- ADAM28 (ADAM metallopeptidase domain 28)
- VEGFC (vascular endothelial growth factor C)
- EEF1D (eukaryotic translation elongation factor 1 delta)
- NLRP3 (NLR family pyrin domain containing 3)
- WNK1 (WNK lysine deficient protein kinase 1)
- ETV1 (ETS variant transcription factor 1)
- MAP3K14 (mitogen-activated protein kinase kinase kinase 14)
- TRPS1 (transcriptional repressor GATA binding 1)
- NCAM1 (neural cell adhesion molecule 1)
